Organism: Gallus gallus
Source: Gene Ontology annotations
Aspect: biological process
Evidence codes: IEA electronic annotation; IMP mutant phenotype

Genes annotated directly (2):
- ACVR2B (activin A receptor type 2B): involved in, IMP (occurs in main ciliary ganglion) PMID:25660516
- CTNNB1 (catenin beta 1): involved in, IEA

Further genes annotated to more specific terms (5):
- CTNNA2 (catenin alpha 2)
- SIX5 (SIX homeobox 5)
- NRP2 (neuropilin 2)
- CDH2 (cadherin 2)
- IGF1 (insulin like growth factor 1)

GO term: cranial ganglion development
The process whose specific outcome is the progression of a cranial ganglion over time, from its formation to the mature structure.
Identifier: GO:0061550
Parent terms: is a ganglion development; part of cranial nerve development
Child terms with annotated genes: trigeminal ganglion development (4); cranial ganglion morphogenesis (3); facioacoustic ganglion development (1)
